Relations of Homo sapiens PIEZO2 in curated interaction databases, through Pathway Commons

PIEZO2 interacts with KIF20A (BioGRID) [PMID 31586073]; NRAS (BioGRID) [PMID 30639242]; PRKAA1 (BioGRID) [PMID 31900314].